Organism: Mus musculus
Source: miEAA, GO Annotations indirect mature

microRNAs (3):
- mmu-miR-3076-5p
- mmu-miR-3109-3p
- mmu-miR-705

microRNA set: polyamine:proton antiporter activity (GO:0015312)
